Set: familial melanoma
Species: Homo sapiens
Database: Harmonizome dataset DISEASES Text-mining Gene-Disease Association Evidence Scores
Set type: disease
Association: gene-disease associations from automated text-mining of biomedical literature
Measurement: association by text-mining

Genes (57):
CDKN2A CDK4 MC1R BAP1 IFNA21 CDK6 IFNA17 POT1 CDKN2B ASIP NCOA6 IFNA13 ANK1 HRAS ELOVL2 TP53 MGMT MITF NRAS RHCE TYRP1 RAP1GAP KLHL9 KRAS IFNA2
ID1 FNDC3A TBX2 RHD CLPTM1L PRDM2 NR5A2 MDM2 TERT CDKN2C MDM4 TBX3 CCR4 OCA2 CRK MTAP PLA2G6 RCC1 THRA GNAQ PALB2 AXIN2 PLCG1 MYCL BRCA2
IGF2R SDHC TBP MAPK1 GNA11 C1QBP PLA2G2A
